# TG(20:3(5Z,8Z,11Z)/18:3(6Z,9Z,12Z)/20:5(5Z,8Z,11Z,14Z,17Z))

Organism: Homo sapiens
Source: Harmonizome dataset HMDB Metabolites of Enzymes
Set type: metabolite
Association: protein-metabolite associations by manual literature curation
Measurement: association by literature curation

Genes (34):
APOA1, APOA4, APOA5, APOB, APOC3, APOE, CD36, CEL, CES1, CETP, CPT1A, CPT1B, CPT2, DGAT1, DGAT2, LIPA, LIPC, LIPE, LIPF, LIPG, LPL, MGLL, MOGAT1, MOGAT2, MOGAT3,
MTTP, P4HB, PLB1, PNLIP, PNLIPRP1, PNLIPRP2, PNPLA3, PNPLA4, SLC27A1

Link: http://www.hmdb.ca/metabolites/HMDB51171
